Set: hsa-miR-1251
Species: Homo sapiens
Database: Harmonizome dataset TargetScan Predicted Nonconserved microRNA Targets
Description: microRNA 1251. microRNAs (miRNAs) are short (20-24 nt) non-coding RNAs that are involved in post-transcriptional regulation of gene expression in multicellular organisms by affecting both the stability and translation of mRNAs. miRNAs are transcribed by RNA polymerase II as part of capped and polyadenylated primary transcripts (pri-miRNAs) that can be either protein-coding or non-coding. The primary transcript is cleaved by the Drosha ribonuclease III enzyme to produce an approximately 70-nt stem-loop precursor miRNA (pre-miRNA), which is further cleaved by the cytoplasmic Dicer ribonuclease to generate the mature miRNA and antisense miRNA star (miRNA*) products. The mature miRNA is incorporated into a RNA-induced silencing complex (RISC), which recognizes target mRNAs through imperfect base pairing with the miRNA and most commonly results in translational inhibition or destabilization of the target mRNA. The RefSeq represents the predicted microRNA stem-loop. [provided by RefSeq, Sep 2009] (NCBI Entrez Gene Database, 100302289)
Link: http://www.targetscan.org/cgi-bin/targetscan/vert_70/targetscan.cgi?mirg=hsa-miR-1251
Set type: microRNA
Association: target gene-microRNA associations predicted using nonconserved miRNA seed sequences
Measurement: association by computational motif search

Genes (331):
VDR, VCPKMT, ZSCAN20, MAP1LC3C, PLAAT3, PMPCB, TAF1A, DMAC1, HOXA9, DDX39A, IL36B, CRAMP1, DYNLT3, WDR3, FGA, NOTCH2NLA, PCDH11X, RB1CC1, PLN, UNKL, TBCC, FMO1, VXN, MOCS1, ASB15,
C22orf31, NR3C1, HNRNPA2B1, NPTX2, MTHFD2, SLC12A3, FEN1, TACR1, TMEM220, MRPL17, MAGEB1, SPTSSB, LATS1, KLHL34, KL, PPA2, CCDC62, ZNF589, GPR135, NLRP5, GFRA1, RMI2, BTN3A2, TBCD, ILF3,
GPR65, BTN3A1, FANCM, OGFRL1, NFE2L3, SCD, FLVCR2, PRUNE1, NAP1L1, TMF1, PURB, MCAT, TAFA4, UPRT, TMEM92, DEPDC1B, TGIF2LY, TXLNB, S1PR3, CNNM1, DNASE1L1, CXCL11, CIP2A, LPIN3, LEF1,
BTN1A1, INMT, UTP11, KCNB1, IPCEF1, TBX3, NUDCD1, PLXNA4, GINS1, MAP1LC3B, EIF2S1, ZNF398, GREM1, GPAT4, NLGN2, FCF1, KIDINS220, NOM1, AMOT, WDR7, TRIM59, SLC35F1, ARHGAP20, ITGA10, AIRIM,
DNAH14, BRWD1, ZBTB44, TMPPE, COL26A1, MRPS16, PROSER1, MMP11, ZNF776, MASP1, SOD2, CD300E, SLC39A1, PTDSS1, YEATS2, ORC2, TSLIG3A, PDSS2, UTS2B, ANKRD13C, FAM234B, SOWAHB, RYR3, GHDC, SEPTIN14,
ASPHD2, SOX9, GNAZ, DCTN5, UBXN2B, ADGRG5, SLC43A3, LRRC15, CCDC77, RBM18, FAM120AOS, LCOR, AMIGO3, AP4E1, GPR158, CNOT8, PBOV1, STYXL2, XXYLT1, VSIG10L, USP38, ZNF74, TMEM120B, SWI5, RYK,
MIA3, GYG1, ZNF367, IL16, FRMD6, MPPED2, THUMPD3, TNK1, CAPRIN1, GOLGA6B, RIOX2, ZBTB34, N4BP1, NCEH1, NANP, CRCT1, GOLGA6D, P2RY14, GOLGA6C, PGAP6, GOLGA6A, ARHGEF28, PIK3R5, NOD1, HPS3,
LRRC75A, FOXF1, CD276, CNNM3, SLC16A7, IFT70A, WFIKKN2, MAD2L1BP, KAZN, DZIP1, BRCC3, HACD3, CDK5R1, ICE2, KIAA1217, TSEN2, C2orf42, NCR3LG1, PRAMEF8, C1S, TMEM181, POLR3F, TNFRSF11B, CXCR5, SDR42E1,
ARL8B, BET1L, CTR9, KIF4A, ZNF681, INPP5D, FMNL2, ANXA5, SEC24A, ACTR8, SLC22A23, ANOS1, ATP1A2, PTPRB, CAB39L, TPD52L3, RHOV, ZC2HC1A, WFDC13, CNGA2, ACSL1, PDIK1L, SEMA3A, MTFR1L, KIAA1586,
JADE1, ASB5, METTL8, ELK4, CSNK2A1, DAB2IP, EPS15, ATP6V0C, DRD1, LHX2, ANKRD42, KCNK1, TMEM213, NPHS1, CDC42EP3, AIDA, FAM120C, ZNF236, ATL3, SUSD1, BIRC5, ACVR2A, UNC13C, ARHGAP24, STMN1,
PTPN20, SLC38A4, ITPK1, HSPB6, TK2, POT1, PLAAT5, ARHGEF40, RPL36A, MIR646HG, DPPA5, DENND5B, CDK17, SPATA6L, PRKG2, DAZL, REEP5, MCL1, TJP1, CHM, KHNYN, SH2B3, RAB36, PSMD7, RABL3,
VPS26B, TRIM37, SLC26A4, PDGFC, TIMM29, NT5E, GDAP1, ALDH1A2, MYO19, SGPL1, UCHL5, NFXL1, VSTM4, THOP1, SLITRK2, CKLF, L3MBTL3, PPP2R2C, IFNGR2, PPT1, SCEL, HOXC13, MPP7, DNAAF3, RASSF6,
OSBPL10, GLE1, PEX26, COL19A1, ZNF514, PLPP5, SP3, RND3, SLC39A3, CES4A, DRC2, PHLPP2, SYTL4, GRIN2C, ATP10D, ZNF658, GTPBP4, VRTN, PDCD2, PRNP, MAN2A2, VMA12, SLC7A7, PAPOLB, PDE5A,
C1QTNF8, FCAR, HIP1R, MSANTD3, POFUT2, AKAP12
